Organism: Homo sapiens
Source: Enrichr library GO Cellular Component 2026
Set type: genes annotated to a Gene Ontology cellular component
Resource: http://www.geneontology.org/

Genes (1196):
NOL11, MYO1C, KATNAL1, ACTB, STOM, RPS27A, LDB2, XNDC1N, GIMAP2, SDAD1, MAGEH1, RDM1, KRT19, CDC20, KRT9, BRD4, KRT31, AK6, PIM1, RPL15, RPS27L, PIDD1, MARS1, XRCC1, CASK,
POLGARF, RGCC, EPB41L3, ACTR6, NIP7, PNPLA1, KATNBL1, MBD6, SMC2, BOP1, ZNF146, CCT3, LLPH, HORMAD1, SENP3, UTP25, POP7, KRT10, TLK2, UBTF, PELI1, E2F8, LRWD1, MOB1B, LSM6,
PLK1, SRP54, GLE1, ASAP1, PIK3CB, TBL3, HMMR, ZNF800, DNAJC21, RPL11, RAD51AP1, TCIM, AKAP4, SPAST, FAAH2, VCX3B, GLI2, KIF2A, RXRB, DNTTIP2, RPS9, RECQL4, CDC42EP4, SMC3, BASP1,
ZNF404, EXOSC1, SUZ12, C15orf62, CEP85, ANAPC5, TPM3, HSPA14, EXOSC10, GEMIN4, MYBBP1A, PADI6, SYCE3, RPL23A, ANKFN1, XRCC6, PHF8, RAN, CTTN, RAC2, H1-10, CNN1, TBC1D1, CIDEC, MVP,
PNPLA2, PYDC2, CCNO, WDR46, REXO4, ROCK1, OAS1, NFX1, REC114, RPS4X, RPS27, EMD, TBCC, POLR1E, RAC1, NR0B1, SETD2, PRKDC, MTUS1, ANAPC11, NUFIP2, VCP, PRR19, RECQL5, ERCC2,
PREPL, N4BP1, SHROOM3, RIPOR2, BNC1, RRP12, CCNY, SETD7, TUT1, EDF1, CDC6, RAD17, UTP18, UTP4, EXOSC4, NMD3, TRAIP, VCX, PYCARD, CTDP1, ZBED6, NKRF, SPICE1, RPL27, MTCL1,
RRN3, CDC42BPA, ZNF346, DHRSX, FARP1, RSL24D1, KIF2B, ALDH3B2, BRF2, FRMD5, KIF11, RPL8, AATF, MOB2, GCN1, ALDOC, MCF2, RRBP1, CDCA8, NOC3L, BEND3, CLTCL1, NOC4L, SSRP1, DHX9,
CAPN3, BCAP31, CPS1, ANKRD53, SRPK2, H1-2, LDOC1, RPS26, SELENOO, SETMAR, CDKN2A, RBPJ, FSAF1, DCX, OSBPL2, SACK1D, KRT14, MPHOSPH6, KRT23, ARFGEF1, RPL36, GNL3, WAPL, CBX5, RPL3,
AIFM2, PLSCR1, C18orf32, BICD1, SLC29A2, ZCCHC9, DYRK2, KATNA1, CLTC, CDC14C, HASPIN, MAEA, FLII, NSD2, CDK11A, CSTB, RRS1, VCX3A, TNIK, PARN, MBD5, SLC30A9, PYM1, C6orf89, L3MBTL1,
NUCKS1, CAPZB, MDM2, DUSP21, CHD3, PPM1D, TSPYL2, CHAMP1, DNAJB9, MAPK3, TP53TG5, NUDC, TRIP6, FSCN3, PIH1D1, CYLD, BRIX1, TMOD4, PTPN6, CDK5RAP3, UTP20, EMX1, CENPB, HINFP, DDX23,
TMOD1, RAB18, TCHH, SMG6, CNN2, PLIN4, PLEKHN1, DCAF13, PDS5A, ACTL7A, PPID, HNRNPR, BATF3, ZNF593, HMGN2, SAP30L, TRA2A, HORMAD2, HEPACAM2, ACSL3, HMGA2, DDX5, NSUN5, MYSM1, RPL26,
GTF2B, LPCAT2, MED27, RHOBTB1, TUBB, EXOSC6, ZNF655, SKP2, EPPK1, SCCPDH, FTSJ3, RPL19, FAM9B, KANK3, EPB41, JMJD6, MAK16, DDX11, LDAH, FABP4, NAT10, CLOCK, PELP1, COIL, MZT2B,
HABP4, RPP14, TAF1C, WEE1, LIAT1, FAF2, ZCCHC8, LIPE, IMP4, CBX1, MBIP, RGS14, DYNLL2, POP5, RPL10L, MACF1, DEDD, MFHAS1, MCIDAS, ELP3, MRM2, ABHD14B, CDKN2AIP, PKP4, SOX30,
UTRN, RPL3L, ARID5A, MRPL13, RELA, NF2, KATNAL2, PAK1IP1, PDLIM4, EHD1, SRP68, PDCD11, EDA, CDK11B, AURKA, TMT1A, LOC100653049, RIOX2, SASS6, RSL1D1, DDX20, ZFP69B, RNF20, RPL9, ANK1,
PPP1R7, FANCD2, POLR2A, RAB40A, ADAR, ELAVL1, WDR36, DDX50, CAPG, RPL35, ARHGDIA, SUB1, CCDC78, MEI4, EXOSC2, DYRK4, LRP1, LAS1L, ESCO2, RPL7A, IPPK, LRRFIP1, EPB42, SDR16C5, CIP2A,
ELOF1, CCND2, ILF2, CDKN1A, RBM28, ZEB2, SMARCA4, DGAT2, NANOG, NCK1, ZCCHC4, RCC1, WDR55, UBE2G2, HSD17B13, EZH2, STPG3, SHLD1, ARL2, ERGIC2, UPF3A, ACTG1, DEDD2, ADARB1, G0S2,
DYRK1A, CIMAP1C, KRT17, NEK11, CENPF, MACROH2A1, KIF23, RIPK2, HMGB2, SLBP, PLEC, RASL11A, HSF2BP, MPZL2, PITX1, HSPB1, RRP1, TUBA4A, SYCP1, EXOSC3, HILPDA, SAXO2, MAD2L1BP, CIMAP1B, PRDM1,
CFAP58, PIN4, ZFP91, ABL1, BLM, PAX9, RAB7A, INTS15, TAF1, PINX1, VIM, RBM4, S100A9, HSD17B11, RRP1B, SIRT6, PDLIM1, LMOD2, MAD2L2, CDC42EP3, JTB, DDX24, ADIG, RAD21, NRDE2,
WNK1, PDCD2, MDN1, RPF1, TEX11, NOP56, HINT1, REXO5, CAV1, TOP1, LSS, MAPKBP1, RBP1, SERPINB13, METTL5, CDK5RAP2, USP36, SHLD3, CRADD, CDC14B, PARVG, CAPZA1, THAP2, DNTTIP1, ATF3,
NOP9, NSUN2, MZT1, NUMA1, DDX47, PNMA1, RHOG, RRP9, TANK, ALOX15B, FMN2, EN2, KRT25, NLRP1, RMP64, P3H4, MCM7, NARF, ALOX15, TFIP11, AXIN1, ATXN1L, ZNF506, TENT4B, MYC,
HDHD3, ZNF577, MCM10, RTF2, SH3PXD2A, IRGC, TUBG2, SMC1A, MORF4L2, WDR75, XRN2, NOP53, GIMAP7, DCTN1, RGS12, GZF1, POLN, CEP295, BRME1, ARHGDIB, DYRK3, TNPO1, TPM1, KRT77, SHROOM2,
TAF5, MDFIC, SPIN1, HIRIP3, TENT4A, BRWD1, SPC24, RPS14, MSH4, CASP8, PLK3, DEK, ZNF641, PTPN11, CIAO2B, NLRP5, EIF2AK2, TRIP13, INO80E, SDCBP, NOLC1, RSAD2, NSF, ACSL4, MARK1,
VCL, PSRC1, DHX37, YAP1, GAPDH, FAM193B, IMP3, AUP1, PLIN5, PARP3, KIF2C, CLU, TENM1, SYCE1, DDX28, MAD1L1, FRG1, DDX18, NEFH, TLE6, CSNK1A1, CIMAP1A, EIPR1, PPL, WDR43,
PPIL1, CASP2, ACTN2, ZW10, RPS3A, RACGAP1, PISD, KRT36, CALR, RPS11, CDCA2, MYG1, NOS1, CDC27, C1D, MAPK1, KIF20A, FBXO11, KRT20, RARA, TPM4, DIS3, ATXN1, ITPKA, YY1AP1,
IGF2BP2, GET3, SNAP25, MPHOSPH10, RPS7, SRP19, C19orf12, BUB1B, C2CD4A, WASF1, DDX21, FAU, TWIST2, ARL4A, NOP58, CHD7, MMS19, H1-8, SAPCD2, PNPLA3, APEX1, KANK1, NOL4, BMS1, USP17L24,
STAG1, RECQL, PA2G4, LPCAT1, RNF169, CIDEA, TRMT10A, MCM2, MRTO4, CCDC66, FXR1, FGR, SNTG1, CDK8, PLIN2, CSNK1D, PHLDB2, TUBB4B, STAG2, KRT34, SP100, RPS23, PHF2, CIDEB, CHKA,
CDC42BPG, KNOP1, NPM3, MED1, PCLO, RPL4, KRT27, TMOD2, WDR3, BAZ1B, MRPS7, VPS13A, CCDC110, INO80B, SPO11, POP1, CLSTN3, KRT13, NSA2, SDCBP2, RESF1, SCAF11, FEN1, KATNB1, RPL23,
EXOSC5, TOPBP1, NPM2, SERP1, MYCL, ESCO1, IRAK1, CYB5R3, SH3PXD2B, TERT, BRCA1, LLGL1, MIF4GD, RBM34, RPS25, ATM, KRT37, BAZ2A, CEP152, MAP1S, ATF6, SNRNP35, PRC1, ITPKB, GRWD1,
PLIN1, SEPTIN12, PNO1, RPL36A, TUBGCP3, SHOC1, UBE2I, ENDOV, WDR74, BFSP2, NGDN, FSCN1, C11orf98, FERMT3, NOVA1, TAOK2, GCFC2, SLX9, RAB3GAP1, TSPYL1, SBDS, NOL7, TOP2B, HOXD9, HSD3B7,
SIX1, RBBP5, RBM10, ZAR1L, AKAP8, ACTR2, KAT7, MCM3, RRP36, KRT28, MEAF6, MAK, OSBPL3, KRT38, CDK4, RAP1B, MAGED2, KRR1, MDC1, TUBG1, LMOD1, SETSIP, BIN1, POLA1, FCF1,
RPL10A, RPS5, RPS19BP1, METTL22, FBXO5, CDC42EP1, CDC42BPB, HMGB3, RAC3, SNU13, IFI35, SEPTIN14, POP4, LPXN, MNDA, NEDD9, PANO1, SPTY2D1, CHP2, SHQ1, PNPLA5, BCL2L10, RAB5C, CES1, RPS13,
SGF29, FGF18, KLHL7, SUMO1, NOL9, URB2, ZC3H12A, DBN1, KRT33B, PSIP1, ZZZ3, SYCE2, UPF3B, TMOD3, SYN1, NUFIP1, TEX12, ADD3, TP53, PLK4, FBL, EPB41L1, RHNO1, RPS18, ISG20,
MPP2, FAM32A, POLR1B, EPB41L4A, EIF4G1, PRDM5, TAF13, AOPEP, ADAD2, INTS4, TPX2, NOL3, ERCC6, HEATR1, PDS5B, RPS19, LYAR, RPL13A, C1orf146, SMAD2, MAP7D1, LMOD3, GTPBP4, SIRT7, EIF4A3,
DHRS3, REV1, KRT32, KHDC3L, INTS7, DDX56, CNTD1, UXT, RAD1, FRMD3, DEUP1, PTK2, RPS28, NAA50, MZT2A, FBXO25, DAPK3, FBLL1, AIRIM, GPATCH4, KLHL41, ITGB1BP1, WRN, AURKC, RNF213,
CENPV, ETV4, BMAL2, PTBP1, FIRRM, OARD1, SNAPC1, AEN, ZFYVE1, ZNF354A, MKI67, TEC, UTP6, HECTD1, DNAI1, ANG, RORA, CDC14A, TMA16, MACROD2, IFI16, ERC1, DDB1, MLH1, CKAP4,
EMG1, XPO6, JUP, KRT24, NTRK3, PHLDA1, CSPP1, NCAPD2, PWP2, INCENP, PRMT6, SMARCA5, TRMT1L, DNAJC2, CDC42EP5, TSR1, ERF, PRKRIP1, THUMPD3, RBL2, CBX3, ABT1, PIMREG, RPS6, SMG7,
EPB41L4B, S100A8, KRT15, PYHIN1, RPAP2, RPS2, URB1, VPS13C, BUD23, NIFK, RPL13, SIRT2, FOXI1, DGKQ, CAMKMT, NONO, ATF6B, CDYL, WDR12, PES1, NSDHL, LDAF1, DCUN1D5, NOL6, DKC1,
ANP32B, RPL7, RHOF, PSMA6, RPL5, UTP15, SF3B1, FAM133B, NUB1, GTF2H5, DDX31, RBM7, NLE1, ADD1, RBM15B, PUM3, ZNF692, TTK, CENPE, LIN28B, ZNF622, ZNF175, ZBTB14, TOP2A, DMC1,
STK24, DYNLL1, ABHD5, RAB40C, KAT8, DHX33, NUSAP1, CEBPA, RPS17, PTPN21, GNL3L, TXK, NUCLEOLIN, CTCF, TMX1, XPO1, EXOSC7, KIF16B, DUX4, FHOD1, RPS10, ANXA11, SIRT1, KIF20B, KANK4,
METTL18, UTP14A, NOP2, HAP1, DDX52, SYNE1, TCOF1, ZNF554, RPP38, KRI1, NOM1, NOC2L, PNKP, TAF1B, EPC1, ZNF771, CDCA7L, S100A16, MAPRE1, FBXW7, BYSL, ZCCHC7, AKAP9, MRPS12, ATR,
UVSSA, SQSTM1, RPS3, TAF15, CASP6, KRT33A, NOL12, UBLCP1, ZSCAN26, ZPR1, TERF1, AFG2B, CCDC146, PHF6, BIN2, SURF6, SHLD2, DDX54, CALD1, NVL, CDC42EP2, SAC3D1, DBNL, KAT5, EPB41L2,
UHRF1, SF1, CCAR2, EID3, ZAR1, SALL1, FAAP20, KRT1, ANAPC7, CMAS, CDC20B, CIMAP1D, XIAP, KIF18B, PWP1, UTP11, RCL1, DOLK, INKA2, KRT16, PINK1, SPATA22, STAG3, DDX27, NRIP1,
FGF12, RPF2, KRT12, HP1BP3, ANXA2, NOP16, EXOSC9, PPP1CC, ZFC3H1, KRT40, LRRC10, CFAP276, RAD21L1, ZNF16, MRPL4, RRP7A, XRCC5, SPTBN1, OASL, ILF3, PLA2G4C, RBM19, ALKBH2, NOX4, NUDT16,
CCNT1, NPM1, GNL2, GYS2, AMBRA1, ADAD1, KRT26, FMR1, MYO1E, DMD, RAD51, RBIS, EPB41L5, NOAZFP, LRPPRC, BSCL2, KRT18, PARP1, UBE2M, RHOBTB2, CERKL, RPS4Y1, AFG2A, UCHL5, HOMEZ,
CASP1, ZEB1, NOL10, P4HB, SUV39H1, SPATA13, RIOX1, POLR1A, MSN, RRP8, GON7, AMOTL2, SPG11, SMTN, EXOSC8, GPER1, KIF9, KRT39, ADAM8, RPS29, L3MBTL3, LDB3, MCRS1, PNPLA4, NOD2,
DFFB, ABHD4, ERI1, AURKB, S100A12, ZNF444, MTREX, PARP2, DIMT1, HTRA2, NBN, CCSAP, CDCA5, EBNA1BP2, FLNA, SET, ADD2, TRAF6, ZNF432, RPS6KA3, SPRY2, SF3B3, OOEP, CUTC, NOL8,
APTX, EEF1A1, KAT6A, RDH10, KRT35, ADARB2, ARAP1, ARHGEF2, HJURP, SPART, PML, HIP1, CENPH, EML3, TULP3, SFR1, KLF6, SPATS2L, CR1, NRG2, ZNF274, FHOD3, RPL29, KLLN, PARP10,
PLIN3, RBMX2, VCAM1, FOXM1, POLR1G, SELENBP1, CAPRIN1, SAXO1, UTP3, SMUG1, ZMYND8, TTF1, CCDC86, ROCK2, MYL2, NOP14, CCDC137, CIAPIN1, DDX55, SMARCB1, ORC4

Gene list: Intracellular Membraneless Organelle (GO:0043232)
